Set: Response to methotrexate in juvenile idiopathic arthritis
Species: Homo sapiens
Database: Harmonizome dataset GWAS Catalog SNP-Phenotype Associations
Link: https://www.ebi.ac.uk/gwas/search?query=Response to methotrexate in juvenile idiopathic arthritis
Set type: phenotype
Association: gene-phenotype associations by manual GWAS curation
Measurement: genetic association by data aggregation from genome-wide association and other genetic association studies

Genes (9):
CACNA1I, CTTNBP2, ZMIZ1, ANGPTL5, CSMD1, GABRB3, CMKLR1, ANO4, CYTH4
